negative regulation of oxidative stress-induced intrinsic apoptotic signaling pathway
Sus scrofa, Gene Ontology annotations

Any process that stops, prevents or reduces the frequency, rate or extent of an oxidative stress-induced intrinsic apoptotic signaling pathway.

Identifier: GO:1902176
Synonyms: down regulation of intrinsic apoptotic signaling pathway in response to oxidative stress; down-regulation of intrinsic apoptotic signaling pathway in response to oxidative stress; downregulation of intrinsic apoptotic signaling pathway in response to oxidative stress; negative regulation of intrinsic apoptotic signaling pathway in response to oxidative stress
Parent terms: is a regulation of oxidative stress-induced intrinsic apoptotic signaling pathway; is a negative regulation of intrinsic apoptotic signaling pathway
Regulates: negatively regulates intrinsic apoptotic signaling pathway in response to oxidative stress
Child terms with annotated genes: negative regulation of oxidative stress-induced neuron intrinsic apoptotic signaling pathway (9); negative regulation of intrinsic apoptotic signaling pathway in response to hydrogen peroxide (2)
Aspect: biological process
Evidence codes: IBA biological aspect of ancestor; IEA electronic annotation; ISS sequence or structural similarity

Genes annotated directly (5):
- PPIA (peptidylprolyl isomerase A): involved in, ISS; IEA
- HSPB1 (heat shock protein family B (small) member 1): involved in, IEA
- NME5 (NME/NM23 family member 5): involved in, IBA
- NFE2L2 (NFE2 like bZIP transcription factor 2): involved in, IEA
- SOD2 (superoxide dismutase 2): involved in, IEA

Further genes annotated to more specific terms (10):
- PINK1 (PTEN induced kinase 1)
- IL10 (interleukin 10)
- RACK1 (receptor for activated C kinase 1)
- PRKN (parkin RBR E3 ubiquitin protein ligase)
- NONO (non-POU domain containing octamer binding)
- CTNNB1 (catenin beta 1)
- FZD1 (frizzled class receptor 1)
- HIF1A (hypoxia inducible factor 1 subunit alpha)
- ATF4 (activating transcription factor 4)
- WNT1 (Wnt family member 1)
